Compound: hMAO-B-IN-4
Species: Homo sapiens
Database: Probes & Drugs

Targets (5):
- KDM4E (lysine demethylase 4E): biochemical pActivity 4.5
- KMT2A (lysine methyltransferase 2A): biochemical pActivity 4.4
- TP53 (tumor protein p53): biochemical pActivity 4.9
- MEN1 (menin 1): biochemical pActivity 4.4
- MAPT (microtubule associated protein tau): biochemical pActivity 4.95
